Transcription factor: ZNF749 (zinc finger protein 749)
Species: Homo sapiens
Database: ChEA3 tissue library, cervix
Content: genes co-expressed with the factor in samples of this tissue

Co-expressed genes (300):
DENND11, NUFIP2, ZGRF1, TLCD4-RWDD3, PTAR1, HNRNPDL, FUBP1, PAXBP1, ZRANB2, ZBTB33, TMX2P1, ASB14, SRSF11, ZXDB, IGHVIII-44, RLIM, FBXO43, RP11-536L3.4, ATP5F1AP10, RAVER2, ADAT2, CDCA7, RANBP6, TRMT13, ARGLU1,
CDC7, RBM26, YOD1, SRSF1, FRG1FP, MTX3, TCERG1, DCAF4L2, ZFP62, PURB, PNISR, RP11-568G11.4, PRKAA2, RP11-474D14.2, TEX15, NEU3, MTERF2, CCDC54, FRG1GP, CCNYL2, ZC3H11A, RIMBP3C, MYSM1, LUC7L3, FBXO9,
ELK4, ARHGAP21, DMXL1, HNRNPH1, SLC5A3, RBAK, LRRC58, RP3-468K18.6, PDE4D, NR2C1, SLC16A6P1, ZNF852, NKTR, RBM12B, VCPIP1, PURA, TEX56P, KITLG, SMAD5, ZSCAN9, PANK3, AC006130.4, LUC7L2, SLF1, DIO2,
POFUT3, CAPRIN2, RP11-192M23.1, EXOC8, MAGOH2P, SAGE1, FAM199X, POLG2, KLHL9, ZZZ3, ZNF451, XPO4, RP11-175P13.3, YTHDC2, FASTKD1, HNRNPU, ZXDA, KLHL11, KHDC4, LPGAT1, EFCAB7, VMA21, DNA2, RP11-777F6.3, C20orf202,
ZBTB26, RP3-408N23.4, USP45, ZBTB5, PPP1R15B, MAT2A, RNF169, CTA-246H3.11, LANCL1, PRELID3B, NTAN1P2, ZBTB34, PTCD3, CMTM4, RP11-266L9.3, AC107982.4, SKIC3, UBE2G2, RFXAP, CDYL2, PKN2, FAM185BP, PRKD3, ZNF207, AC000081.2,
RBMXL1, PLEKHA8, VPS54, TRIM44, CPSF6, MFSD8, ZDHHC23, SRGAP2C, PRKAB2, CACUL1, VN1R81P, CRYGS, RP11-562I5.2, RGPD8, PTPDC1, DYRK2, LSM11, ZNF680, SOCS6, STOX2, PDE6C, C2orf69, RP11-728K20.1, AP000866.1, OR1F12P,
PTPRM, DNM1L, ASAH2, PRPF39, RP11-265B8.5, TASOR2, CCP110, TPD52L1, PDZD8, AC024560.3, PLEKHA8P1, POTEF, RP5-966M1.5, ZBTB24, ITPRIPL2, NANP, ROCK2, SNAP25, ZNF37A, ATAD5, ALG9, FBXO22, PMS2P3, UBA5, GGTA2P,
MTRF1, KLHL31, DDX42, AC013267.1, ABCD3, SASS6, CFHR4, WWC2, RP11-326C3.16, RPRD1A, PAIP1P1, GCNT1P1, CHML, UBE2FP3, SEC22C, RP11-577H5.1, ZNF121, EEF1AKMT2, TUBE1, RHOT1, BIVM, RP11-110I1.5, CEP97, ZNF655, NEMP1,
ZC3HAV1L, RANBP3L, MTAPP2, PPP4R3B, TARBP1, TASOR, ANKRD20A8P, IGHVIII-38-1, ACAD11, PNN, MTF2, ATG16L1, FEM1B, ANAPC5, ZNF887P, ZNF248, PMS2, ETAA1, FIGNL1, SMIM18, SENP6, ZNF589, MKRN2OS, ANAPC4, ACSBG2,
BCKDHB, RP11-562I5.1, TIGD2, RPS20P4, PUS7L, TIA1, MBLAC2, ZNF623, DUS4L, OTUD3, CEP57, ZNF678, PDE7A, RPL31P50, NANOGP6, SH3GL2, ALG10B, CENPF, PTPN4, DHX15, PFN1P2, XRCC2, SUV39H2, GPSM2, FAM76B,
SCO1, ZBTB6, SFPQ, CRKL, GCFC2, PDCD2, ZNF266, GUF1, FHIP2A, DEPDC1, BAG5, CTD-3199J23.6, JRKL, ZBTB44, PSIP1, ZNF326, HEMK2, BMI1, ELP1, RP11-157L3.11, ZFAND1, RP11-210N13.1, PDS5A, WDR43, PHIP,
CEBPG, MSL2, RAD54B, CRYZP1, SUCLA2P3, ZNF12, TTC21B, ZKSCAN8P1, PHOSPHO2, COX11, RNF217, RPL23AP6, GFOD1, PRPF38B, CBR4, WDR11, RABEP1, ZNF831, PHF6, POLR2D, CPB2, DDHD2, RNPC3, MTCO1P1, EXO1
